# iron-responsive element binding

Organism: Homo sapiens
Source: Gene Ontology annotations
Aspect: molecular function
Evidence codes: IBA biological aspect of ancestor; IDA direct assay; IEA electronic annotation; IMP mutant phenotype; TAS traceable author statement

Binding to an iron-responsive element, a regulatory sequence found in the 5'- and 3'-untranslated regions of mRNAs encoding many iron-binding proteins.

Genes annotated directly (2):
- ACO1 (aconitase 1): enables, IMP PMID:1281544; IMP PMID:23891004; IDA PMID:8041788; IBA; 1 more
- IREB2 (iron responsive element binding protein 2): enables, IMP PMID:23891004; TAS PMID:9924025; IBA; IEA

Identifier: GO:0030350
Synonyms: IRE binding
Parent terms: is a mRNA binding
